# ASPSCR1

Organism: Homo sapiens
Source: miEAA, NPInter mature

microRNAs (5):
hsa-miR-199b-5p, hsa-miR-326, hsa-miR-330-3p, hsa-miR-423-5p, hsa-miR-520f-3p
